Gene list: Acute myeloblastic leukemia type 4
Species: Homo sapiens
Database: Enrichr library Rare Diseases AutoRIF ARCHS4 Predictions
Set type: genes associated with a disease
Resource: https://amp.pharm.mssm.edu/geneshot/

Genes (200):
ACSL1, ADAM8, ADCY7, ADGRE2, ADGRE5, ADORA2A, AMPD3, ANXA11, AOAH, AP5B1, APBB1IP, APOBR, ARAP1, ARHGAP27, ARHGAP30, ARHGAP4, ARHGAP45, ARHGEF2, ARRB2, BCL3, BTK, C5AR1, CCR1, CCR5, CD4,
CD53, CD68, CEBPB, CHST11, CORO1A, CRTC2, CSF2RB, CSK, CTDSP1, CTSS, CTSZ, CYBA, CYTH1, CYTH4, DENND4B, DHX58, DNM2, DOCK2, DOCK8, DOK3, EFHD2, EHBP1L1, EHD1, ELF4, ELL,
EMILIN2, EML3, FBRS, FCGRT, FERMT3, FGR, FMNL1, GAK, GBP2, GMIP, GNAI2, GPSM3, GRAMD1A, GRK2, GRK6, GRN, HCK, HCLS1, HELZ2, HLA-A, HLA-B, HLA-E, ICAM1, IKZF1, IL10RA,
IL17RA, IL4R, IRAK3, IRF5, ISY1-RAB43, ITGAX, KLF13, LAPTM5, LCP1, LCP2, LGALS9, LILRB1, LILRB2, LILRB3, LITAF, LRCH4, LSP1, LYN, MAN2B1, MAP2K3, MAPKAPK2, MCL1, MGAT1, MOB3C, MPEG1,
MSN, MX2, MYO1F, MYO1G, MYO9B, NADK, NBEAL2, NCF1, NCF1B, NCF1C, NCF2, NCF4, NCKAP1L, NFKB1, NFKB2, NFKBIE, NINJ1, NLRC5, NOD2, NRROS, OGFR, OSCAR, PARP10, PARVG, PBX2,
PFKFB3, PIK3AP1, PIK3CD, PIK3R5, PILRA, PIM3, PLCB2, PLEK, PLEKHO1, PLEKHO2, PPP1R18, PPP6R1, PRKCD, PRMT2IP, PTK2B, PTPN1, PTPN6, RAB35, RAPGEF1, RASSF5, RELB, RELT, RHOG, RIN3, RNF19B,
RPS6KA1, SBNO2, SH3BP1, SHKBP1, SIGLEC9, SIPA1, SIRPA, SLC15A3, SMAP2, SPI1, SQOR, STAT5A, STAT5B, STAT6, STK40, STX11, STXBP2, SUN2, SYK, TAP1, TBXAS1, TCIRG1, TEP1, TFEB, TGFB1,
THEMIS2, TICAM1, TLN1, TLR2, TLR8, TMEM127, TNFAIP2, TNFRSF14, TNFRSF1B, TNIP1, TRAF1, TRAPPC10, TRIM25, TYK2, TYMP, UNC13D, UNC93B1, VASP, VAV1, VSIR, WAS, WDR81, WIPF1, ZC3H12A, ZNF710
